Organism: Homo sapiens
Source: Harmonizome dataset GO Biological Process Annotations 2015
Set type: biological process

Genes (36):
B2M BBS10 PRDX1 ACTB CDH3 BBS4 ZG16B CNGB1 PIP WDR36 ALB SOD1 BBS1 PIGR POC1B POTEE CST4 PRR4 POTEF LYZ AZGP1 OPRPN KRT1 LCN1 JCHAIN
POTEJ AIPL1 ACTG1 LTF WHRN TF ARMS2 HSPB1 POTEI RPE65 TULP1

Set: retina homeostasis
A tissue homeostatic process involved in the maintenance of an internal equilibrium within the retina of the eye, including control of cellular proliferation and death and control of metabolic function. (Gene Ontology, GO_0001895)
Link: http://amigo.geneontology.org/amigo/term/GO:0001895
